Organism: Homo sapiens
Source: MSigDB C2, Enrichment Map gene sets

Genes (23):
PLCG1, CALM1, PRKCA, MAPK8, MAPK14, MAP2K4, RAC1, MAP2K1, SHC1, GRB2, MAPK3, CRKL, RAF1, PRKCB, PAK1, MAP3K1, HRAS, JUN, MAP2K2, MAP2K3, PTK2B, SOS1, MAPK1

Pathway: BIOCARTA_PYK2_PATHWAY
